# ZNF202 (zinc finger protein 202)

Organism: Homo sapiens
Source: ChEA3 tissue library, upper GI
Content: genes co-expressed with the factor in samples of this tissue

Co-expressed genes (300):
RPL21P110, CPB2, DSTNP1, RPL21P28, RP11-196G11.1, RP1-179N16.3, MBLAC1, CAMK2N2, AC007790.4, RP11-548H18.2, RPL5P12, EEF1A1P15, RP4-756H11.5, SLC2A11, PGBDF, RPL21P39, RP4-740C4.5, MTCO1P42, JARID2, FGFBP2, SLC24A5, RBM11, SLC18A3, TRIM46, MIGA2,
TSSC4, ANKRD30A, CASKIN1, PDZD4, RP11-763B22.3, PUS3, EEF1A1, RGS20, ATP2B2, RPL21P8, RPP38, RPL36AP29, STX1A, RP11-389O22.4, CHL1, NWD2, RAB39B, RPS3AP26, PTBP2, MGAT4D, RP11-562I5.1, PDE2A, TSPAN16, FSD1, SREK1IP1,
ADGRB1, NPIPA3, SEC24A, RP11-481A20.10, AP000866.1, RP11-345K20.2, BMPER, CLDN14, RPS12P28, FRG2C, AC006960.5, RP11-449H3.1, COLQ, ETFA, ZNF529, CNOT8, RPL9P7, MOSPD1, PRSS53, HAUS6, FBXL12, LORICRIN, ALMS1, SPRN, SUPT3H,
ART3, RPL12P6, XTBD1, TOMM22, ZSWIM3, PAH, TCP1, RP3-522P13.1, RP11-571F15.3, SLC4A1APP1, DDX47, DDX27, SLC68A1, SELENOT, AC009060.2, AC002075.4, GRIA1, LINC02693, EMC3, RP11-190C22.1, RP11-705C15.2, PFKFB4, EEF1B2P4, FGFR4, SNRPA1,
WASF4P, IGHVII-23-1, MARCHF2, KPTN, ANKRD39, RPL36, SMAD4, ZBTB49, BCAS2, RDH8, GDF1, ING4, MTND5P29, WT1, DCLK1, GPR26, RP11-355O1.7, KIF18B, RPSAP10, FTH1P3, TGIF1P1, RP11-111A24.2, MDGA2, MTCYBP19, RP11-143E21.1,
CENPIP1, WDR76, CASTOR1, ZNF560, AC005488.11, RMC1, HSPE1P13, P2RX3, DLX6, NIFKP6, MYG1, SUB1P4, PCDHGA1, RANBP17, SNPH, LCMT1, NPY6RP, RPSAP31, USP50, CSNK1E, RP11-927P21.12, CRISPLD1, LL0XNC01-116E7.5, SYT11, RP11-144L1.8,
RP11-407P2.1, CYP7A1, POLI, RPL3P10, ZNF420, RP11-473O4.1, GRAMD1B, DRP2, GTPBP2, EIF3E, STEAP1, PNMA2, TLCD3B, DNAH14, RANBP6, AC006014.8, GABRB3, HDDC2, FBXW9, PPFIA3, RIT2, RPL37A, PIGBOS1, CD72, AC013429.5,
RP11-846F4.6, TMEM160, AC110926.4, RP11-398A8.1, RP11-254B13.4, SIRT6, CLEC18A, NFIL3, PUSL1, GPR135, FAM186A, ELOA3BP, AC104843.3, BTBD3, EIF2B1, GTF2F2, ANKRD29, ALKBH3, SPIN2A, HMGXB3, CACNB1, DYNC1LI1, LRRC7, TRDMT1, RHNO1,
NUP160, DRG2, TIMM29, TCEAL2, FAM169A, HECTD2, RP13-279N23.2, ZC3H12C, CUTA, CHGB, TUT4, TMEM44, RP1-95L4.3, Z83313.1, RPS3AP5, PPIAP13, AC011742.5, USP30, KLC1, CCDC51, USP9YP12, C4orf33, ASCL2, SLC29A4, RP11-290L7.3,
RPL17P3, HSFX2, CGREF1, ADAMTS20, CTD-2207O23.12, HSP90AB3P, RALGPS1, RPL30P3, CCDC73, HOXB6, HMGN1P10, CREBZF, SDF2, SNRPD2P1, RP11-45P15.2, NKX3-2, TNFRSF6B, RPS3AP23, RP11-228M15.1, RP11-591L14.1, COLGALT2, NFU1, SRP72, KERA, ERVMER34-1,
RP11-508N12.3, KLHL25, EVC2, AP3S1, MIIP, MRM2, RP11-466F5.9, NAA80, RP11-51O6.1, PTRH2, GLT8D1, RCHY1, RP11-92K2.2, PHB1P18, THAP8, RP11-629B11.4, SMARCA1, N4BP1, CTC-559E9.2, RP11-390F4.2, RP5-824H1.1, RP11-234B24.5, SUMO1P4, ZNF618, FCHO2,
RPL32, EEF1A1P24, NAT1, NRDC, FHIP2A, DOC2A, OR4N3P, RP11-480I12.2, PLEKHM1P1, SLC9C1, RFPL3S, ZNF461, CSTL1, MBTPS2, PABPC1P1, EIF5A2P1, PRTFDC1, PPM1D, ZNF225, ITPRIP, COX6B1P4, UBE2M, UBBP5, NOL11, MOCS2
